retinal telangiectasia
Xenopus laevis, Alliance of Genome Resources disease annotations

A group of rare, idiopathic, congenital retinal vascular anomalies affecting the retinal capillaries. It is characterized by dilation and tortuosity of retinal vessels and formation of multiple aneurysms, with different degrees of leakage and exudates emanating from the blood vessels.

Identifier: DOID:7736
Synonyms: retinal telangiectases; retinal telangiectasis
Parent terms: is a telangiectasis; is a retinal vascular disease
Evidence codes: IEA electronic annotation

Associated genes (4):
- kdr.S (kinase insert domain receptor S homeolog): marker via orthology, IEA based on KDR (Hsa)
- vegfa.L (vascular endothelial growth factor A L homeolog): marker via orthology, IEA based on VEGFA (Hsa)
- vegfa.S (vascular endothelial growth factor A S homeolog): marker via orthology, IEA based on VEGFA (Hsa)
- kdr.L (kinase insert domain receptor L homeolog): marker via orthology, IEA based on KDR (Hsa)
